Compound: PLATINUM
Species: Homo sapiens
Database: DSigDB
Evidence: text mining of abstracts

Genes named with it (194):
- ABCA1: PMID 25028967, 23929259, 22179790, 22308035, 22095029, 23635800
- ABCC2: PMID 22534871, 22207655, 24641901, 24641901, 23135210, 23135210
- ABCC3: PMID 23872836, 23923647, 20233511, 23467171, 23773525, 19823076
- ABCG2: PMID 21252287, 22360854, 21274848, 25083297, 24285422, 22770891
- ACKR5 (atypical chemokine receptor 5): PMID 22610518, 21187454, 25009818, 23438786, 22007074, 23245727
- ACSM3: PMID 24583852, 20802529, 20486675, 24952704, 22590594, 21107700
- AFP: PMID 20587067, 22178761, 22511901, 24974145, 20407325, 20234360
- AKR1B1: PMID 21031218, 23962788, 21334280, 20171315, 22643066, 21165815
- ALB: PMID 20183913, 21526258, 21693483, 23644926, 20413063, 24803025
- ALDH1B1: PMID 24285422, 22399585, 22864111, 24318570, 22684859, 22197230
- ATM (ATM serine/threonine kinase): PMID 22312557, 24657486, 20023394, 23218594, 23613873, 24161784
- ATOX1: PMID 22285228, 24362578, 24469739, 21274436, 23778981, 24150599
- ATP1A3: PMID 24427810, 20435919, 22475935, 21355578, 22205202, 21237244
- ATP1B1: PMID 23585472, 24038379, 20966125, 21325750, 24058864, 24920093
- ATP8A2: PMID 20060458, 20185910, 24920093, 23178657, 21809029, 23183891
- ATR: PMID 20722101, 22546714, 25010037, 24161784, 24489120, 22957056
- AURKB: PMID 20811617, 20846108, 19529937, 21258400, 25029545, 24112466
- BAX: PMID 21669489, 23700226, 20172858, 22634494, 23598363, 23429295
- BBC3: PMID 23660976, 24576622, 22617775, 23538030, 21686164, 21479886
- BCL2: PMID 23017299, 22326969, 23444126, 24568489, 23142283, 22490414
- BCL2L1: PMID 24853184, 23735052, 22562377, 24400068, 24400442, 22675468
- BECN1: PMID 23590333, 20713409, 20713409, 21493367, 25030585, 23580233
- BRCA1: PMID 22576213, 23462720, 23462720, 20807817, 21854619, 24168967
- CASP3: PMID 19543775, 20517311, 23578204, 21220912, 19883755, 22112131
- CASP8: PMID 21037225, 21334279, 23012247, 22964219, 20683665, 21364680
- CASP9: PMID 22939736, 21418860, 23255126, 23252748, 22313691, 22095029
- CAV3: PMID 22545709, 22545709, 22593444, 22593444, 19609943, 19609943
- CBX8: PMID 22753751, 20368438, 24127683, 24144199, 20813451, 23434138
- CCNB1: PMID 24161784, 20195699, 23114644, 23397083, 20734047, 20664943
- CD4: PMID 21654518, 24714359, 22825506, 23944083, 23341700, 21822560
- CD44: PMID 24161254, 24214799, 22770891, 21225626, 22771308, 24475244
- CD8A: PMID 23225421, 19642140, 19642140, 24714359, 22825506, 23944083
- CDCA7L (cell division cycle associated 7 like): PMID 23401439, 23401439, 23982437, 21496433, 21496433, 22330686
- CDH2: PMID 23213456, 21519793, 22110220, 21558812, 23354948, 24173500
- CDK1: PMID 20195699, 20406171, 22355465, 22355465, 23397083, 20664943
- CDK2: PMID 24161784, 22558186, 21325496, 21325496, 20811155, 22100912
- CDK4: PMID 22558186, 21398050, 21035837, 23545901, 23404055, 22425181
- CDKN2A: PMID 22326969, 20848448, 24467937, 22330994, 22115925, 24403267
- CDT1 (chromatin licensing and DNA replication factor 1): PMID 20168208, 22981919, 20005210, 21274848, 21274848, 20331629
- CEACAM3: PMID 21544650, 23212314, 22487011, 23697613, 24415881, 22502668
- CEBPZ: PMID 24274598, 20023394, 22964219, 22964219, 20576147, 22146761
- CFB: PMID 22240927, 23230771, 24156250, 23758535, 24006094, 23952672
- CHEK1: PMID 20722101, 25010037, 22942255, 20619533, 24853623, 20501547
- CHEK2: PMID 22312557, 24657486, 24853623, 20846399, 21890819, 22159226
- CKAP4: PMID 21364617, 21088498, 21916947, 22672905, 21527555, 21602882
- CSF2: PMID 21654518, 21533919, 22462709, 21658751, 25041714, 20670951
- CSF3: PMID 24424462, 22938405, 20300587, 20300587, 21965760, 19362863
- CSH1: PMID 21070792, 22714024, 20470425, 20585871, 24980825, 20142410
- CYCS: PMID 21212880, 22746312, 21947338, 21594772, 23086729, 24900222
- CYLD: PMID 22315184, 21180751, 22335360, 22147415, 24618013, 20148511
- CYP2C8: PMID 20728333, 22109568, 22109568, 22109568, 20377136, 24422782
- CYREN: PMID 22118355, 20122830, 22176867, 22414281, 22902923, 20379443
- DDR2: PMID 21361326, 21515317, 22484552, 21620489, 22990650, 22087421
- DDX53 (DEAD-box helicase 53): PMID 23176570, 20630914, 22007483, 23966778, 22922288, 20161988
- DECR1: PMID 22588811, 22164376, 22562580, 21682664, 20712533, 23408563
- DHFR: PMID 20951595, 21479886, 25006835, 23019413, 21814787, 21179031
- DNER: PMID 23214476, 20638962, 21824727, 22966581, 21684791, 23057537
- EGF: PMID 24121494, 22034736, 24300914, 21556317, 23395452, 22179434
- EGFR: PMID 23265700, 21258258, 21258258, 23782814, 21532500, 20859196
- ELF3 (E74 like ETS transcription factor 3): PMID 23358177, 20517311, 22426961, 23945651, 24568489, 21355309
- ENO1: PMID 21139365, 22701038, 22339908, 21972224, 23845449, 20154478
- EPHB2: PMID 20802529, 24794870, 20309937, 19911375, 24237932, 23727409
- ERBB2: PMID 22488092, 20721843, 20417484, 22662005, 21532492, 22126733
- ERCC1: PMID 23993732, 23401439, 21726821, 21720251, 22199271, 22261301
- ERCC2 (ERCC excision repair 2, TFIIH core complex helicase subunit): PMID 21809663, 23098477, 21129812, 20627363, 21137242, 24508195
- ESR1: PMID 20550649, 20085902, 20486538, 24887359, 20660297, 21979600
- ETFB: PMID 24639126, 24894093, 24894093, 24743364, 24333954, 21412040
- F9: PMID 24351980, 24079350, 21170532, 23835216, 20212423, 21696941
- FLT1: PMID 21735354, 21975929, 21166089, 21330921, 22484552, 22842485
- FOXO3: PMID 24492855, 20210796, 22313691, 23950211, 23950211, 24301913
- GCK: PMID 24239348, 21646853, 20975215, 20822895, 21347630, 22656427
- GINS1: PMID 21442130, 22809533, 22951905, 20202822, 22113823, 24276455
- GPX1: PMID 22751286, 22535669, 24389510, 23374454, 21904651, 21548807
- GSTK1: PMID 21681839, 22085405, 24403508, 21765044, 21851097, 23200778
- H2AX: PMID 21854619, 23807173, 22613583, 23225521, 23672493, 23395113
- HAVCR1: PMID 20980976, 19839026, 22399813, 21835770, 21835770, 23788329
- HBA1: PMID 23108591, 20619446, 24236104, 20215556, 20331624, 21667029
- HBB (hemoglobin subunit beta): PMID 21810688, 21640504, 22270171, 23238653, 25081681, 24610155
- HEBP1: PMID 22465804, 21663859, 21676886, 24581168, 21128686, 20132968
- HERC2: PMID 20346872, 24368212, 20304803, 20678156, 24748236, 19878980
- HIF1A: PMID 21669489, 21421285, 22588811, 21797125, 23568163, 21896639
- HK1: PMID 20841472, 21132264, 23992877, 24352250, 22992436, 22414646
- HMOX1: PMID 22326969, 24608370, 20705711, 20705711, 20953859, 22440905
- HRAS: PMID 23857398, 22011449, 20332054, 22421763, 21074889, 22139083
- HSD17B1: PMID 20697686, 23962788, 22534668, 23791886, 20596671, 25057059
- HSPA4: PMID 20444508, 23863716, 24689999, 22281241, 24481441, 22515118
- HSPA5 (heat shock protein family A (Hsp70) member 5): PMID 23280503, 24343073, 22088532, 20672702, 21225231, 20599289
- HSPB2: PMID 20429809, 21888831, 21888831, 23155240, 23042268, 21425153
- HYCC1: PMID 22314264, 24743198, 24393886, 23795724, 21519961, 22213292
- IGF1R: PMID 21045685, 23402816, 22252884, 22416079, 22170383, 23413016
- IGHV3-16 (immunoglobulin heavy variable 3-16 (non-functional)): PMID 22085405, 22085405, 22109568, 22724567, 21844884, 21765044
- IGLL3P: PMID 23176425, 22198426, 23997830, 23377766, 21645677, 21499895
- IL10: PMID 22130157, 22563510, 24066514, 24066514, 20844196, 24747611
- IL2: PMID 21610711, 24743052, 22867634, 22867634, 23108141, 22584123
- IL3: PMID 20722073, 24333732, 20028869, 20028869, 22622019, 22622019
- IL6: PMID 23052480, 23052480, 19941042, 20682658, 20682658, 22066606
- INS: PMID 20411195, 20966125, 22355266, 21939240, 21037225, 21877938
- ISYNA1: PMID 23957964, 23714583, 20959455, 24167747, 24367486, 24367486
- JAG1: PMID 21458988, 23073144, 21688151, 24569475, 23328075, 24947926
- KALRN: PMID 20547991, 20034732, 24085845, 21428443, 22797071, 23588527
- KDR: PMID 21723596, 23542751, 21481963, 21350000, 23117577, 23117577
- KIT: PMID 23376192, 21071117, 24412084, 24249701, 24333732, 20028869
- KRT6B: PMID 21426704, 21340668, 22302349, 24457238, 24773513, 20422030
- LCN2: PMID 20407275, 23621196, 23621196, 23684135, 20980976, 22395790
- LDHA: PMID 24604957, 23123368, 22967994, 22729216, 24716935, 21574897
- LYZ: PMID 21617798, 23103078, 24897557, 24943911, 23143236, 24748452
- MAP1LC3A: PMID 23823853, 22278384, 23022334, 23042268, 24652680, 20935520
- MAPK3: PMID 22008504, 23041051, 19962780, 20309937, 24576622, 22179790
- MAPK8IP1: PMID 22127362, 21600704, 23546545, 21382193, 20936458, 23480872
- MAPK8IP2: PMID 19896180, 21792015, 22274319, 20618249, 23051959, 24601044
- MCL1: PMID 23735052, 23142283, 19634140, 23344663, 22322892, 22527182
- MDK: PMID 24038379, 23212314, 23751120, 24983998, 22914438, 24150977
- MIR21: PMID 22249446, 23554878, 23485110, 24865582, 21731696, 24906642
- MMP2: PMID 20096070, 23412976, 23763335, 23760915, 23128378, 21304274
- MMP9: PMID 22516258, 23340649, 23340649, 24294179, 20528744, 21304274
- MPO: PMID 21735815, 24322602, 20538449, 22814013, 21112084, 24524671
- MSH2: PMID 23761438, 22712459, 23485110, 20458443, 21156845, 23248292
- MTOR: PMID 23730210, 19471857, 22333597, 21050361, 22439671, 22576699
- MUC16: PMID 22180399, 21840849, 23653832, 23653834, 23576021, 21531448
- MYC: PMID 23510080, 21917161, 21435101, 23313450, 20890087, 22889122
- NFKB1: PMID 20214941, 20207071, 20646542, 20498636, 23600205, 20371694
- NFKB2: PMID 24391922, 20207071, 24665206, 24490130, 23770416, 20510337
- NLRP1: PMID 21516123, 22115800, 21804453, 23235171, 21093896, 23863661
- NSG1: PMID 20395368, 22038067, 23510080, 22962266, 20100536, 23079474
- OPTN: PMID 21427062, 21427062, 22316209, 21990224, 21990224, 20937593
- OXSM: PMID 22116375, 20683017, 21225314, 24067100, 22007483, 22784939
- PAK3: PMID 21480648, 22193543, 21208644, 21555914, 22521858, 24211769
- PARP2: PMID 24168967, 22593197, 23481647, 23554447, 23554447, 20510205
- PAX3: PMID 22350412, 24789280, 24161784, 24191930, 20661724, 23449448
- PCNA: PMID 22364315, 21080177, 23395113, 24161784, 22634534, 22333207
- PGP: PMID 22137560, 24639126, 22420966, 22482401, 20814891, 21722984
- PGR: PMID 20100965, 23695030, 23482746, 21778572, 20060649, 22817698
- PI3: PMID 21947338, 21370912, 24927057, 22025199, 21769549, 24497289
- PIK3CD: PMID 22812189, 23321062, 23277484, 23430509, 24999713, 24695632
- PLCB4: PMID 22670529, 23018271, 23000504, 21274436, 21072377, 23564780
- PLXNA3: PMID 20422100, 22260305, 23006447, 22365626, 22527791, 20843140
- POLD4: PMID 21320468, 22308035, 22164285, 24185104, 22027747, 24851838
- PPARG: PMID 21975929, 20943640, 24100679, 20528744, 21797125, 23466284
- PR@: PMID 20185960, 22130294, 22842160, 23144863, 22095246, 24743198
- PRDX2: PMID 23017299, 20168208, 22855011, 24787240, 20396957, 20628484
- PRDX5: PMID 19271154, 22982619, 21072382, 22946642, 20195699, 24702224
- PTEN: PMID 21116717, 23084187, 22237007, 21778320, 21782507, 22465665
- PTK2B: PMID 21266360, 19471857, 21398050, 23867314, 21364753, 24064583
- RBP3: PMID 24076372, 24909689, 22500719, 22159227, 20428827, 21127500
- REXO1L1P: PMID 21072382, 20851179, 22408424, 22391462, 22271272, 22571266
- RHO: PMID 22899754, 21775787, 24788459, 23852178, 22510954, 23928717
- RNASEH2A: PMID 24926795, 24366538, 24865582, 20864643, 20864643, 22961117
- ROS1: PMID 20595066, 24260552, 24236104, 21345544, 21804981, 21445297
- RPN2: PMID 23738191, 21980053, 24366758, 21187521, 20154479, 20150827
- RRAD: PMID 23677513, 21452186, 20372803, 24144331, 23982883, 24158589
- SCARNA5: PMID 22741575, 24028526, 23419325, 22284807, 21519795, 23749148
- SCLC1: PMID 21790251, 22022380, 21029664, 22450449, 21691745, 22543884
- SERPINA1 (serpin family A member 1): PMID 21315089, 21590444, 21133646, 22724567, 22009704, 23842854
- SERPINB3: PMID 24389432, 22508626, 23786636, 22316327, 21347630, 22998482
- SETD2: PMID 21737664, 22524809, 24380379, 21421285, 22432540, 23466284
- SIRT1: PMID 24401898, 22330808, 20139070, 24223900, 21479886, 23147994
- SLC22A1: PMID 23053895, 22524153, 23440379, 23440379, 20371711, 23435786
- SLC22A2: PMID 22207655, 23123720, 21144842, 24122981, 21048313, 24102360
- SLC22A3: PMID 23566288, 20532795, 23219523, 22631644, 24318570, 23440379
- SLC25A20 (solute carrier family 25 member 20): PMID 22619676, 22619676, 22442804, 24789280, 24594220, 21549808
- SLC26A1: PMID 20848890, 21724663, 23746950, 21479364, 21479364, 24922076
- SLC4A1: PMID 21455266, 23751120, 22459168, 24983998, 22914438, 24122981
- SLC6A8: PMID 21426704, 22631672, 22414281, 23576020, 22778748, 24982463
- SLC7A1: PMID 25017175, 22751286, 23544351, 23906974, 20416247, 21621032
- SOD1: PMID 22471402, 22751286, 21923127, 20682985, 20843135, 24504493
- SOX2: PMID 24743512, 22640830, 23370212, 24835851, 23967051, 21167769
- STAT3: PMID 21875334, 20127005, 20703101, 23382914, 23382914, 21549414
- TAF8: PMID 22683702, 23761438, 22122464, 22562137, 20512114, 22529383
- TAOK1: PMID 24391922, 21614498, 22330808, 20840446, 21616060, 23413016
- TAS2R62P: PMID 22576213, 21378390, 21709188, 22157293, 21470549, 23257362
- TCOF1: PMID 20161752, 19662088, 20012425, 23341363, 23313450, 23763282
- TENM1: PMID 22714588, 20977278, 21106599, 24581393, 24818169, 22067673
- TFE3: PMID 24853184, 21225626, 22820099, 22748043, 20130877, 23349823
- THM: PMID 20207296, 20207296, 22885228, 23386426, 24692742, 24575019
- TIMM8A: PMID 20148592, 20356529, 23421599, 20809122, 24921914, 20187799
- TNF: PMID 24448635, 22333049, 22021718, 24259375, 24259375, 19941042
- TNFRSF10B: PMID 21037225, 21877938, 21722984, 21152876, 22562097, 22562097
- TNFSF10: PMID 22335026, 24483193, 21037225, 23846221, 20213096, 21687939
- TP53: PMID 20187631, 24514456, 23210796, 22312557, 23660976, 22250642
- TP73: PMID 20807817, 22002055, 20100536, 21837762, 22590594, 20729916
- TPM3: PMID 20306264, 19774342, 23251525, 24924344, 24924344, 24797881
- TRAPPC9: PMID 23474773, 24016059, 20568783, 23957697, 23555699, 23352945
- TRPM2 (transient receptor potential cation channel subfamily M member 2): PMID 22198426, 20716785, 24085287, 23294501, 24333954, 21593213
- TSC1: PMID 21791302, 22137560, 20631074, 24403269, 23714431, 21731696
- TUBE1: PMID 20951465, 20338766, 20162321, 23787063, 23881549, 20345482
- TXN (thioredoxin): PMID 22574871, 22574871, 20851179, 23152011, 21076498, 19838642
- TYMS: PMID 21999120, 23722170, 22562354, 20153243, 23075414, 21795601
- VEGFA: PMID 23571475, 19883755, 22382631, 23091378, 20663925, 20096070
- VIM: PMID 23213456, 21558812, 24173500, 24447182, 21462380, 22429801
- WLS: PMID 22503644, 21285347, 22071691, 23564482, 20127029, 24336076
- XDH: PMID 22868169, 23769935, 22248304, 21345544, 20729055, 22624146
- XIAP (X-linked inhibitor of apoptosis): PMID 22052903, 21267677, 24145606, 22669575, 21442130, 22343716
- XPC: PMID 21327329, 20571354, 20028083, 22166526, 22174370, 21696631
- XRCC1: PMID 23125080, 23225521, 24525731, 21129812, 20814250, 24594932
